Organism: Homo sapiens
Source: Rat Genome Database disease ontology annotations
Evidence codes: IAGP association of genotype and phenotype

Genes annotated directly (1):
- KARS1 (lysyl-tRNA synthetase 1): IAGP from ClinVar; IAGP from OMIM; IAGP from ClinVar PMID:23596069; 2 more

Disease: Charcot-Marie-Tooth disease recessive intermediate B
A Charcot-Marie-Tooth disease intermediate type that has material basis in compound heterozygous mutation in the KARS gene on chromosome 16q23.
Identifier: DOID:0110204
Synonyms: autosomal recessive intermediate Charcot-Marie-Tooth disease type B; Charcot-Marie-Tooth neuropathy recessive intermediate B; CMTRIB; RI-CMTB
Parent terms: is a Charcot-Marie-Tooth disease intermediate type; is a autosomal recessive disease
